# Stankiewicz-Isidor Syndrome

Organism: Rattus norvegicus
Source: Rat Genome Database disease ontology annotations
Evidence codes: ISO sequence orthology

A neurodevelopmental disorder characterized by delayed psychomotor development, intellectual disability, behavioral disorders, mild craniofacial anomalies, and variable congenital defects of the cardiac and/or urogenital systems.

Genes annotated directly (1):
- Psmd12 (proteasome 26S subunit, non-ATPase 12): ISO from OMIM; ISO from ClinVar PMID:25741868

Identifier: DOID:9006298
Synonyms: PSMD12-RELATED CONDITION; STISS
Parent terms: is a syndrome; is a Neurodevelopmental Disorders; is a Multiple Abnormalities
